# DU145_PROSTATE

Organism: Homo sapiens
Source: Harmonizome dataset CCLE Cell Line Proteomics
Set type: cell line
Association: gene-cell line associations by differential expression of genes across cell lines
Measurement: protein expression by mass spectrometry

Prostate Adenocarcinoma cell line (Cancer Cell Line Encyclopedia)

Genes (305):
PIGR MCRIP1 LDHD ZNF444 HNMT ALKBH1 FOXO3 INPPL1 HDAC5 RFX1 C4A RHOBTB3 MRPS10 PARVB PMS2 UQCRQ POLR3G BAD RNF5 PNPLA4 CDK2 COX14 FAM241A SIGIRR C1GALT1C1
NUDT16L1 PSMA2 SOX9 RIOK3 SMOC1 HARS2 DVL3 HIRIP3 ZC3H11A COX6C PDE1C ATP8A1 ABHD5 BCLAF3 APOBEC3B NR2F6 ING1 NCAM1 TMEM14C EXOC4 TAX1BP1 PCDH7 APOM PSMD7 CORO7
LTF VMP1 CES1 APOH CSTF1 MAP2K6 FGFR2 LRRC8B CIT NDUFA12 BPGM SAMD4A QPRT H2AX CHSY1 SORL1 GATD3 UBA1 IRGQ TANGO6 SC5D CHKA STK36 CUL4B DDX39B
KRT2 RBMX MVB12B POMT1 NAA15 SF3B3 ANKRD52 ULK3 IGHMBP2 ATRIP ACY1 BRI3 GARRE1 HMGCL ATXN1L SACK1B SRRM2 RNASEL ICAM2 METTL9 GSTO1 RTF1 SRF COL2A1 LIMK1
CTDSP1 CORO6 PLEKHA2 ANKZF1 PLAT BHLHE41 UQCC1 GPANK1 FAM162A BTN3A2 RIOX2 ANTXR2 TUBGCP2 ZNF668 BPNT1 CYB5R2 TCAF2 MBD1 MSL3 CTDSPL S100A14 MAD2L1 WDR76 VAT1L FKBP7
PELI3 VAMP4 CDC42BPB MYLK SLIRP THOC6 GMEB1 LSG1 NELFB DSE LENG1 ACAD10 ERLIN1 HEATR3 NCSTN POLL RBPMS2 RBFA LRP12 STK24 BAX ADAMTSL4 ATG3 MAN2B1 SNAP29
MAP2K7 GCDH ZBTB48 KHNYN CSTF2T POLR2G MTRF1 RPL7L1 SMG5 MAP1S E2F3 FAM174A KDM1A EPS15 CAMKK1 MRPL28 BCAP31 CEP89 ING4 FBLN1 GLMP PHF3 PARK7 SCP2 RACK1
EIPR1 ZNF770 LSP1 CAPZA1 TOPORS LIMA1 HABP4 MUC5B DBT TDG LCP1 PDE12 RBM8A UQCRB NAP1L4 COL11A1 CHMP6 HDHD2 NUP54 RBL1 LMTK2 POLR2M PFDN1 MOCS2 MFN1
LBR NLE1 RDH13 VASN ILF3 KAT6A ARHGAP27 C1R KRT9 ENAH RAB3GAP2 STK11IP ZFP64 INPP4B WDR74 SH3GLB2 ZDHHC20 DCLK1 MCM7 RBM27 TAF1B TUB TRIM32 U2AF2 ARID4B
TRIM24 KCNAB2 LRRC45 VPS35 PQBP1 F11R SLC3A2 RPL29 POLR2I ARVCF TIMM8A HGFAC UBE2NL RRAGB EEF1G LRRC8D KANK2 STAU1 RDH10 MT2A RNASET2 BIRC5 HNF1A FAF1 CPOX
CNNM4 EIF2B4 ANKRD28 FAS RRP1B SPECC1 SPICE1 HNRNPD FILIP1 NOVA1 SYMPK VPS28 PI4K2B CTSS ALG6 CDC42SE1 PLOD1 RNF166 CTSK CFL2 PREPL ANKRD39 THSD4 EXOC5 SDC2
DARS1 NDUFV1 GNG4 DNAJC14 ACOX3 PUS10 XRN1 BANP ALDH6A1 ATG12 MRFAP1 S100A4 C1orf21 CHMP4C COPB1 TSPAN3 SLC12A9 PRKD3 HEXIM1 ACOT7 SIDT2 CAMK4 PCDHGC3 WWC2 RBMX2
TNKS ARF6 DERL1 NANS LANCL1

Link: https://depmap.org/portal/cell_line/DU145_PROSTATE
